Disease: Meckel syndrome 12
Species: Homo sapiens
Database: Rat Genome Database disease ontology annotations
Description: A Meckel syndrome that has material basis in a compound heterozygous mutation in the KIF14 gene on chromosome 1q31.
Identifier: DOID:0061297
Synonyms: LETHAL FETAL CEREBRORENOGENITOURINARY AGENESIS/HYPOPLASIA SYNDROME; Meckel syndrome, type 12; MKS12
Parent terms: is a autosomal recessive disease; is a Meckel syndrome; is a cystic kidney disease; is a Encephalocele
Evidence codes: IAGP association of genotype and phenotype

Genes annotated directly (1):
- KIF14 (kinesin family member 14): IAGP from ClinVar; IAGP from OMIM; IAGP from ClinVar PMID:16199547; 2 more
